Organism: Nakaseomyces glabratus CBS 138
Source: Candida Genome Database phenotype annotations

Genes whose perturbation gives this phenotype (2):
- ERG1 (squalene monooxygenase): unspecified, haploid, classical genetics, mutant decreased in ergosterol content by 50% PMID:15215098
- ERG11 (sterol 14-demethylase): repressible, haploid, classical genetics, with doxycyclin (repressing conditions) PMID:11600353

Phenotype: chemical compound accumulation: decreased (ergosterol)
Parent terms: is a chemical compound accumulation: decreased
